Organism: Homo sapiens
Source: miEAA, miRPathDB Reactome mature

microRNAs (3):
hsa-miR-15b-5p, hsa-miR-152-3p, hsa-miR-376c-3p

microRNA set: COPII-mediated vesicle transport
